Organism: Pseudomonas aeruginosa PAO1
Source: Gene Ontology annotations
Aspect: molecular function
Evidence codes: IBA biological aspect of ancestor; IDA direct assay; IEA electronic annotation; IMP mutant phenotype; ISS sequence or structural similarity

Genes annotated directly (9):
- algC (phosphomannomutase): enables, IDA PMID:23517223; IEA
- dut (deoxyuridine 5'-triphosphate nucleotidohydrolase): enables, IEA; IBA
- mgtE (Mg transporter MgtE): enables, IMP PMID:24722909; IBA
- PA0006 (D-glycero-beta-D-manno-heptose-1,7-bisphosphate 7-phosphatase): enables, ISS
- PA1865 (Fanconi-associated nuclease): enables, IDA PMID:25319828
- ppa (inorganic pyrophosphatase): enables, IEA; IBA
- selD (selenide, water dikinase): enables, IEA; ISS PMID:22081394
- thrH (phosphoserine phosphatase): enables, IDA PMID:14699121; IBA; ISS PMID:2251281
- uppS (ditrans,polycis-undecaprenyl-diphosphate synthase): enables, IBA; IEA

Genes annotated directly: enables, IEA (80):
- poxB (pyruvate dehydrogenase)
- cyaB (protein CyaB)
- PA3023 (lipid kinase)
- pykA (pyruvate kinase)
- kdpB (potassium-transporting ATPase subunit B)
- aroK (shikimate kinase)
- rnt (ribonuclease T)
- PA4172 (nuclease)
- mtnC
- ribB (3,4-dihydroxy-2-butanone-4-phosphate synthase)
- lysS (lysine--tRNA ligase)
- prpB (2-methylisocitrate lyase)
- leuA (2-isopropylmalate synthase)
- PA2108 (thiamine pyrophosphate protein)
- mdlC (benzoylformate decarboxylase)
- metK (S-adenosylmethionine synthetase)
- pdxY (pyridoxamine kinase)
- crc (catabolite repression control protein)
- upp (uracil phosphoribosyltransferase)
- cysQ (3'(2'),5'-bisphosphate nucleotidase CysQ)
- pdxA (4-hydroxythreonine-4-phosphate dehydrogenase)
- trpD (anthranilate phosphoribosyltransferase)
- cca (multifunctional tRNA nucleotidyl transferase/2'3'-cyclic phosphodiesterase/2'nucleotidase/phosphatase)
- sucC (succinyl-CoA ligase subunit beta)
- pcpS (4'-phosphopantetheinyl transferase)
- rnhA (ribonuclease HI)
- PA4180 (acetolactate synthase)
- PA0486 (serine/threonine protein kinase)
- glmU (bifunctional glucosamine-1-phosphate acetyltransferase/N-acetylglucosamine-1-phosphate uridyltransferase)
- PA4943 (GTP-binding protein)
- glmM (phosphoglucosamine mutase)
- obg (GTPase ObgE)
- pyrE (orotate phosphoribosyltransferase)
- phnX (phosphonoacetaldehyde hydrolase)
- pykF (pyruvate kinase)
- thiE (thiamine-phosphate pyrophosphorylase)
- glnE (bifunctional glutamine-synthetase adenylyltransferase/deadenyltransferase)
- purT (phosphoribosylglycinamide formyltransferase)
- dapD (2,3,4,5-tetrahydropyridine-2,6-dicarboxylate N-succinyltransferase)
- aruI (hypothetical protein)
- PA1417 (hypothetical protein)
- bioD (ATP-dependent dethiobiotin synthetase BioD)
- ackA (acetate kinase)
- PA0468 (hypothetical protein)
- ilvD (dihydroxy-acid dehydratase)
- tufA (elongation factor Tu)
- eno (enolase)
- fbp (fructose-1,6-bisphosphatase)
- pheT (phenylalanine--tRNA ligase subunit beta)
- PA4358 (ferrous iron transporter B)
- PA1823 (NADH pyrophosphatase)
- thiL (thiamine monophosphate kinase)
- dxs (1-deoxy-D-xylulose-5-phosphate synthase)
- ilvI (acetolactate synthase 3 catalytic subunit)
- PA4673 (GTP-dependent nucleic acid-binding protein EngD)
- purF (amidophosphoribosyltransferase)
- purA (adenylosuccinate synthetase)
- rne (ribonuclease E)
- PA2035 (thiamine pyrophosphate protein)
- recB (exodeoxyribonuclease V subunit beta)
- xthA (exonuclease III)
- icd (isocitrate dehydrogenase)
- leuB (3-isopropylmalate dehydrogenase)
- dgt (deoxyguanosinetriphosphate triphosphohydrolase)
- gcl (glyoxylate carboligase)
- PA1192 (tRNA 2-thiocytidine biosynthesis protein TtcA)
- PA3506 (hypothetical protein)
- dinB (DNA polymerase IV)
- pheS (phenylalanine--tRNA ligase subunit alpha)
- PA4872 (hypothetical protein)
- PA5023 (hypothetical protein)
- ppc (phosphoenolpyruvate carboxylase)
- hisI (phosphoribosyl-AMP cyclohydrolase)
- PA0975 (radical activating enzyme)
- ilvC (ketol-acid reductoisomerase)
- murE (UDP-N-acetylmuramoylalanyl-D-glutamate--2,6-diaminopimelate ligase)
- prs (ribose-phosphate pyrophosphokinase)
- rpoC (DNA-directed RNA polymerase subunit beta')
- pnp (polynucleotide phosphorylase)
- ruvC (crossover junction endodeoxyribonuclease RuvC)

Genes annotated directly: enables, IBA (10):
- glcB (malate synthase G)
- PA1089 (hypothetical protein)
- PA1598 (3-methyl-2-oxobutanoate hydroxymethyltransferase)
- PA1873 (hypothetical protein)
- PA2215 (hypothetical protein)
- PA2683 (serine/threonine dehydratase)
- PA4645 (hypoxanthine-guanine phosphoribosyltransferase)
- PA4960 (phosphoserine phosphatase)
- PA5547 (hypothetical protein)
- panB2

GO term: magnesium ion binding
Binding to a magnesium (Mg) ion.
Identifier: GO:0000287
Synonyms: magnesium binding; Mg binding
Parent terms: is a metal ion binding
